Organism: Mus musculus
Source: Gene Ontology annotations
Aspect: biological process
Evidence codes: IGI genetic interaction

Genes annotated directly (2):
- Cav1 (caveolin 1, caveolae protein): acts upstream of or within, IGI with Nos3 PMID:18951881
- Nos3 (nitric oxide synthase 3, endothelial cell): acts upstream of or within, IGI with Cav1 PMID:18951881

Further genes annotated to more specific terms (5):
- Adra1a (adrenergic receptor, alpha 1a)
- Adra1b (adrenergic receptor, alpha 1b)
- Adrb1 (adrenergic receptor, beta 1)
- Adrb2 (adrenergic receptor, beta 2)
- Grk2 (G protein-coupled receptor kinase 2)

GO term: regulation of the force of heart contraction by chemical signal
The regulation of the force of heart muscle contraction mediated by chemical signaling, hormonal, autocrine or paracrine.
Identifier: GO:0003057
Synonyms: chemical cardiac inotropy
Parent terms: is a regulation of the force of heart contraction
Child terms with annotated genes: positive regulation of the force of heart contraction by chemical signal (4); negative regulation of the force of heart contraction by chemical signal (1)
